Organism: Xenopus laevis
Source: Gene Ontology annotations
Aspect: molecular function
Evidence codes: IEA electronic annotation

Genes annotated directly: enables, IEA (24):
pde10a.L, pde10a.S, pde11a.S, pde1a.L, pde1b.S, pde3b.L, pde3b.S, pde4a.S, pde4b.L, pde4b.S, pde4c.S, pde5a.S, pde6a.L, pde6b.L, pde6g.S, pde6h.L, pde6h.S, pde7a.L, pde7a.S, pde7b.L, pde7b.S, pde8a.L, pde8a.S, pde9a.S

GO term: 3',5'-cyclic-nucleotide phosphodiesterase activity
Catalysis of the reaction: a nucleoside 3',5'-cyclic phosphate + H2O = a nucleoside 5'-phosphate.
Identifier: GO:0004114
Synonyms: 3',5' cyclic-nucleotide phosphodiesterase activity
Parent terms: is a cyclic-nucleotide phosphodiesterase activity
Child terms with annotated genes: 3',5'-cyclic-AMP phosphodiesterase activity (12); 3',5'-cyclic-GMP phosphodiesterase activity (7)
